Organism: Aspergillus nidulans FGSC A4
Source: Gene Ontology annotations
Aspect: biological process
Evidence codes: IEA electronic annotation

Genes annotated directly (1):
- xkiA: involved in, IEA

GO term: xylulose catabolic process
The chemical reactions and pathways resulting in the breakdown of xylulose, the ketopentose threo-2-pentulose.
Identifier: GO:0005998
Synonyms: xylulose breakdown; xylulose catabolism; xylulose degradation
Parent terms: is a xylulose metabolic process; is a pentose catabolic process
